male meiosis I
Sus scrofa, Gene Ontology annotations

A cell cycle process comprising the steps by which a cell progresses through male meiosis I, the first meiotic division in the male germline.

Identifier: GO:0007141
Synonyms: male meiosis I nuclear division
Parent terms: is a meiosis I; is a male meiotic nuclear division
Aspect: biological process
Evidence codes: IBA biological aspect of ancestor; IEA electronic annotation; ISS sequence or structural similarity

Genes annotated directly (3):
- RPL10L (ribosomal protein L10 like): involved in, IBA
- DDX4 (DEAD-box helicase 4): involved in, ISS
- MEIOC (meiosis specific with coiled-coil domain): involved in, IBA; IEA

Genes annotated directly: involved in, IEA (10):
- BRCA2 (BRCA2 DNA repair associated)
- BRDT (bromodomain testis associated)
- DNMT3L (DNA methyltransferase 3 like)
- FOXJ2 (forkhead box J2)
- FOXJ3 (forkhead box J3)
- HSF2BP (heat shock transcription factor 2 binding protein)
- ING2 (inhibitor of growth family member 2)
- MEIOB (meiosis specific with OB-fold)
- SLC25A31 (solute carrier family 25 member 31)
- TDRD9 (tudor domain containing 9)
